GO term: sperm end piece
Species: Rattus norvegicus
Database: Gene Ontology annotations
Description: The short tip of the sperm flagellum, adjacent to the sperm principal piece and furthest from the sperm head, which contains only the axoneme surrounded by the plasma membrane.
Identifier: GO:0097229
Parent terms: is a cellular anatomical structure; part of sperm flagellum
Aspect: cellular component
Evidence codes: IEA electronic annotation; ISO sequence orthology

Genes annotated directly: located in, ISO (19):
Tubb2b Psma6 Drc4 Cfap45 Tubb4b Dnajb13 Cabyr Tekt4 Tubb4a Akap4 Spag6 Spaca9 Dcdc2c Fsip2 Tubb6 Catspere Tubb2a Saxo1 Cfap251

Genes annotated directly: located in, IEA; ISO (12):
- Dnah17 (dynein, axonemal, heavy chain 17)
- Pacrg (parkin coregulated)
- Dnali1 (dynein, axonemal, light intermediate chain 1)
- Tubb3 (tubulin, beta 3 class III)
- Unc119b (unc-119 lipid binding chaperone B)
- Tubb5 (tubulin, beta 5 class I)
- Tubb1 (tubulin, beta 1 class VI)
- Tekt3 (tektin 3)
- Dnah9 (dynein, axonemal, heavy chain 9)
- Mns1 (meiosis-specific nuclear structural 1)
- Ccdc34 (coiled-coil domain containing 34)
- Dnah2 (dynein, axonemal, heavy chain 2)
